GO term: phosphoglycerate kinase activity
Species: Canis lupus familiaris
Database: Gene Ontology annotations
Description: Catalysis of the reaction: 3-phospho-D-glycerate + ATP = 3-phospho-D-glyceroyl phosphate + ADP + H+.
Identifier: GO:0004618
Parent terms: is a kinase activity; is a phosphotransferase activity, carboxyl group as acceptor
Aspect: molecular function
Evidence codes: IBA biological aspect of ancestor; IEA electronic annotation

Genes annotated directly (2):
- PGK1 (phosphoglycerate kinase 1): enables, IEA; IBA
- PGK2 (phosphoglycerate kinase 2): enables, IEA
